# grk3

Organism: Homo sapiens
Source: Harmonizome dataset GeneRIF Biological Term Annotations
Set type: biological term
Association: gene-biological term associations from literature-supported statements describing functions of genes
Measurement: association by literature curation

Genes (7):
- CXCR4 (C-X-C motif chemokine receptor 4)
- GRK2 (G protein-coupled receptor kinase 2)
- GRK3 (G protein-coupled receptor kinase 3)
- HRH2 (histamine receptor H2)
- HSP90AA1 (heat shock protein 90 alpha family class A member 1)
- P2RX7 (purinergic receptor P2X 7)
- SNCA (synuclein alpha)
